# ceramide metabolic process

Organism: Rattus norvegicus
Source: Gene Ontology annotations
Aspect: biological process
Evidence codes: IBA biological aspect of ancestor; IDA direct assay; IEA electronic annotation; ISO sequence orthology; ISS sequence or structural similarity

The chemical reactions and pathways involving ceramides, any N-acylated sphingoid.

Genes annotated directly (9):
- Cert1 (ceramide transporter 1): acts upstream of or within, ISO | involved in, IEA; ISO
- Cerk (ceramide kinase): involved in, IBA; IEA; ISO
- Ormdl3 (ORMDL sphingolipid biosynthesis regulator 3): involved in, ISS; IBA; ISO
- Smpd2 (sphingomyelin phosphodiesterase 2): involved in, IEA; ISO
- Abca12 (ATP binding cassette subfamily A member 12): involved in, IEA; ISO
- Plpp1 (phospholipid phosphatase 1): involved in, IDA PMID:10359651; IDA PMID:8663293; IEA; ISO
- Ormdl2 (ORMDL sphingolipid biosynthesis regulator 2): involved in, IBA; IEA; ISO
- Cln8 (CLN8, transmembrane ER and ERGIC protein): involved in, ISS; IEA; ISO
- Pla2g15 (phospholipase A2, group XV): acts upstream of or within, ISO | involved in, IDA PMID:15294901; IBA; IEA; ISO

Genes annotated directly: involved in, IEA (4):
- Acer1 (alkaline ceramidase 1)
- Acer2 (alkaline ceramidase 2)
- Acer3 (alkaline ceramidase 3)
- St6galnac6 (ST6 N-acetylgalactosaminide alpha-2,6-sialyltransferase 6)

Genes annotated directly: involved in, ISO (4):
Fut7, Ormdl1, Vapa, Tm9sf2

Genes annotated directly: acts upstream of or within, ISO (4):
- Smpd1 (sphingomyelin phosphodiesterase 1)
- Psap (prosaposin)
- Smpd5 (sphingomyelin phosphodiesterase 5)
- Smpd3 (sphingomyelin phosphodiesterase 3)

Genes annotated directly: involved in, ISS; ISO (4):
- Asah2 (N-acylsphingosine amidohydrolase 2)
- Plpp2 (phospholipid phosphatase 2)
- Plpp3 (phospholipid phosphatase 3)
- Sgpl1 (sphingosine-1-phosphate lyase 1)

Further genes annotated to more specific terms (72):
Degs1, B4galt6, B4galt5, Degs1l2, Fa2h, Smpd4, Itgb8, Ugt8, Gm2a, St6galnac3, St8sia4, Sptlc1, St6galnac5, Gla, Lct, Glb1, B3galt1, B4galt4, St3gal2, Tlcd3b, Kdsr, Hexb, Degs2, P2rx7, Naglu,
Sgms2, Sptssa, Pnpla1, Abca2, Sptlc3, Mecr, St3gal1, Cyp4f39, Agk, B3galt4, B4galnt1, Gba3, Elovl1, Cers5, Gal3st1, Degs1l1, Asah1, Gba1, Samd8, Sptlc2, Galc, Ugcg, Gba2, P2rx1, Gdf1,
Neu4, Cers6, Cln6, Cers2, Cers4, St8sia6, B3galt2, Neu2, Neu3, Neu1, St8sia3, Cers3, Hexa, St3gal3, Sgms1, Cel, Aloxe3, Cers1, Arsa, B4galt3, Alox12b, St8sia2

Identifier: GO:0006672
Synonyms: ceramide metabolism
Parent terms: is a sphingolipid metabolic process
Child terms with annotated genes: ganglioside metabolic process (28); glycosylceramide metabolic process (16); ceramide biosynthetic process (55); ceramide catabolic process (22)
